# PMC4748538-12864 2016 2423 MOESM6 ESM.xlsx-Add File 6D Comp Down-Reg gene-Unnamed 2

Organism: Homo sapiens
Source: Enrichr library Rummagene signatures
Set type: gene sets mined from supplementary tables of open-access papers
Resource: https://rummagene.com/

Labelled down (36):
BCL6 BTBD3 C7 DDAH1 DUSP1 FGD3 FOLR1 FRMPD3 GGT5 HAPLN3 HERC6 HHIPL2 IQGAP2 ISG15 KCNK5 KCTD12 LGR4 MSR1 MT-CYB MT-ND4 MX1 MX2 MYBPC1 NET1 OSBPL1A
PHRF1 RET RUSC2 SLC2A1 SLC7A1 SNTB1 STARD13 TECTB TMEM164 TMOD4 TOR1AIP1

Study: PMC4748538
